Phenotype: floor plate rhombomere region
Species: Danio rerio
Database: ZFIN single-gene phenotypes, by affected structure or process
Description: Floor plate that is part of the rhombomeres.
Identifier: ZFA:0001258
Parent terms: is a anatomical entity; is a multi-tissue structure; part of floor plate; part of hindbrain
Aspect: zebrafish anatomy

Genes whose perturbation gives this phenotype (2):
- foxh1 (forkhead box H1): (aplastic) foxh1<ty68b/ty68b> ZDB-PUB-970210-11
- gli2b (GLI family zinc finger 2b): (increased width) WT + MO1-gli2b ZDB-PUB-071210-37
